Transcription factor: ESRRG (estrogen related receptor gamma)
Species: Homo sapiens
Database: ChEA3 tissue library, all tissues
Content: genes co-expressed with the factor in samples of this tissue

Co-expressed genes (300):
RNF222, NEFL, CDK2AP2P2, MARCKS, HMGB1P39, CCDC141, C1GALT1P2, SNTG1, MYLK3, GRIK2, RGPD5, CPEB4, MCF2L2, ZNF665, CADPS, ST8SIA4, TULP4, RP11-586D19.1, NYAP2, DDX3Y, PCDHA4, KIF3A, MLIP, MORF4L1, ANK3,
CNEP1R1, FPGT-TNNI3K, ELAVL4, CTNNA3, NEBL, CDH8, TECRL, AC008072.1, CACNB4, FRRS1L, DENND2C, SMAD9, KCNV1, GPR137C, ASB3, SORBS2, RGPD2, PPP1R9A, ZNF471, DMRT2, NAPG, PKD1L2, RIC3, ZNF280D, N4BP2L2,
FGF13, UNC80, TMEM213, ZNF793, CBLIF, ASPA, CHMP1B2P, CCDC30, RPAP2, DAND5, TBC1D32, KRASP1, EXPH5, KCNJ16, CFAP69, GRIA3, PTPRT, FRK, ZNF347, CNTN1, CFAP221, ACOT11, CLASP2, SLC8A1, SYT6,
ODF2L, PCDH17, OPRK1, INTU, GARNL3, TTC7B, MARK1, PRELID1P4, MAN1C1, ADAMTSL3, CALM2, THAP6, SCG5, SCAI, MRPL42, ARHGAP28, MAGI2, HUNK, ISL1, MIPOL1, NKX6-1, HTN1, ANKRD46, ANKRD36, CORIN,
HERC2P8, PAK3, CDH7, SCAPER, PLEKHA6, SMIM8, CEP126, LRTM1, CNOT4, ANKRD36B, AC096921.2, RP11-307A17.2, SCOC, LDHAL6CP, ATP1B1, SPINK9, FSIP2, BMP5, LSAMP, DMD, ASTN2, DISP2, AP002962.1, GALR1, FIGN,
SKP1, LHFPL5, GLRA2, PLN, CCDC122, TRIM73, GK5, MEIS1, ATP4B, SRD5A1, AC016712.1, OLA1P3, HERC2P5, ZNF91, PDE6A, AGBL4, POU6F2, FAM228B, TMEM212, LMO3, TTN, KIAA0586, TMEM182, ASB6, WDFY3,
RP11-402K9.1, RAB3B, PCDHGA5, LRRN3, PNMA2, RDH13, ZNF624, ZBTB20, GSTO2, ST8SIA1, PER2, CDH18, NALF1, SLC9A4, LCLAT1, AC005480.1, C2orf92, SLC25A16, STAU2, RPL9P30, SYNPO2L, NBEA, RP11-172F4.2, FTO, TTR,
UGGT2, RP5-1063M23.3, EPPIN, LRRC4C, PPM1K, DMAC2L, PRPF39, C1GALT1P1, RILPL1, FAM227A, WDR93, COX6B2, TBC1D24, CHD9, FYB2, GRIK1, ZNF124, ZBTB8B, RYR2, C3orf70, RP11-123C21.2, ELAPOR1, TACC2, ABCA5, KCTD19,
LRRC2, KANSL1L, ZNF674, KIAA1328, TMC2, KSR2, ZNF527, SPATA6L, OPRD1, DCDC1, PCDH15, SPATA17, GPR61, RP11-386I23.1, ZC3H6, HCAR1, DPH6, SKINT1L, SLC29A4, CTC-281F24.3, SPC25, RP11-415I12.2, TOGARAM2, C4orf36, LINC02210,
ZNF382, ZNF430, ATP4A, CELF4, DGKB, SLC25A4, RCAN2, AC008565.1, CHGB, PPP2R3A, PRKAA2, KCNJ6, ANP32D, C2orf81, EYS, ANK2, SRGAP3, CHRM2, PLIN5, MAB21L3, LMBRD2, ZSCAN30, TVP23A, WDPCP, MRLN,
PCDH7, CDKL5, CNTN4, CNTNAP5, GAD2, GRIA2, CSRNP3, ADAMTS7P4, KIF21A, DPY19L2P1, WSB1, FGF9, PAX1, RP11-484L7.2, FILIP1, ABCC8, TIGD1, RP11-455G16.1, AP006285.1, AP006285.2, XKR4, LRRC49, GPRASP1, SGSM1, ATP1A4,
LYRM7, ZNF713, PMS1, PGM5P2, ZNF385D, ARL16, DEPDC4, CEP112, DUSP28, SHISA9, CPLANE1, SPTLC3, GPR155, UBE2W, SCN3B, IGFL4, AKAP6, RIMS2, ZNF704, KLHL28, ZNF99, CENPVL3, LRRC36, HTRA4, AL023806.1
